Organism: Xenopus tropicalis
Source: Alliance of Genome Resources disease annotations
Evidence codes: IEA electronic annotation

Associated genes (179):
- atm: marker via orthology, IEA based on ATM (Hsa)
- gldc: marker via orthology, IEA based on GLDC (Hsa)
- sult1a1: implicated via orthology, IEA based on SULT1A1 (Hsa)
- terf1: marker via orthology, IEA based on TERF1 (Hsa)
- tet2: marker via orthology, IEA based on TET2 (Hsa) | implicated via orthology, IEA based on TET2 (Hsa)
- ndc80: marker via orthology, IEA based on NDC80 (Hsa)
- arid1a: implicated via orthology, IEA based on ARID1A (Hsa) | marker via orthology, IEA based on ARID1A (Hsa)
- nbea: marker via orthology, IEA based on NBEA (Hsa)
- enah: implicated via orthology, IEA based on ENAH (Hsa)
- cbx7: marker via orthology, IEA based on CBX7 (Hsa)
- pofut4: implicated via orthology, IEA based on POFUT4 (Hsa) | marker via orthology, IEA based on POFUT4 (Hsa)
- kcna5: marker via orthology, IEA based on KCNA5 (Hsa)
- chrna3l: implicated via orthology, IEA based on CHRNA3 (Hsa)
- tff3.2: implicated via orthology, IEA based on Tff1 (Mmu)
- ercc1: implicated via orthology, IEA based on ERCC1 (Hsa) | marker via orthology, IEA based on ERCC1 (Hsa)
- fgfr4: implicated via orthology, IEA based on FGFR4 (Hsa)
- nuf2 (NDC80 kinetochore complex component NUF2): marker via orthology, IEA based on NUF2 (Hsa)
- sgce (sarcoglycan epsilon): marker via orthology, IEA based on SGCE (Hsa)
- bambi: marker via orthology, IEA based on BAMBI (Hsa)
- trpc1: marker via orthology, IEA based on TRPC1 (Hsa)
- ada.2: marker via orthology, IEA based on ADA (Hsa)
- lztr1: marker via orthology, IEA based on LZTR1 (Hsa)
- stat3.2: marker via orthology, IEA based on STAT3 (Hsa)
- tp53 (tumor protein p53): implicated via orthology, IEA based on TP53 (Hsa)
- ccl5: marker via orthology, IEA based on CCL5 (Hsa)
- ercc5: implicated via orthology, IEA based on ERCC5 (Hsa)
- il10: implicated via orthology, IEA based on IL10 (Hsa)
- ercc2: implicated via orthology, IEA based on ERCC2 (Hsa)
- pten (phosphatase and tensin homolog): marker via orthology, IEA based on PTEN (Hsa)
- il7r: implicated via orthology, IEA based on IL7R (Hsa)
- tff3: implicated via orthology, IEA based on Tff1 (Mmu)
- kdm5c (lysine demethylase 5C): marker via orthology, IEA based on KDM5C (Hsa)
- efnb1: marker via orthology, IEA based on EFNB1 (Hsa)
- gpx1: implicated via orthology, IEA based on GPX1 (Hsa)
- bax: marker via orthology, IEA based on BAX (Hsa)
- mki67: marker via orthology, IEA based on MKI67 (Hsa)
- cdh1: implicated via orthology, IEA based on CDH1 (Hsa)
- ptch1: marker via orthology, IEA based on PTCH1 (Hsa) | implicated via orthology, IEA based on PTCH1 (Hsa)
- tes: marker via orthology, IEA based on TES (Hsa)
- ncoa2: marker via orthology, IEA based on NCOA2 (Hsa)
- tp73: marker via orthology, IEA based on TP73 (Hsa)
- ptpn11: implicated via orthology, IEA based on PTPN11 (Hsa)
- irf1: implicated via orthology, IEA based on IRF1 (Hsa)
- il6st: implicated via orthology, IEA based on Il6st (Mmu)
- eef2.2: implicated via orthology, IEA based on EEF2 (Hsa) | marker via orthology, IEA based on EEF2 (Hsa)
- tlr2: implicated via orthology, IEA based on TLR2 (Hsa)
- zfp91: implicated via orthology, IEA based on ZFP91 (Hsa)
- klf6: implicated via orthology, IEA based on KLF6 (Hsa)
- fubp1: marker via orthology, IEA based on FUBP1 (Hsa)
- exosc3: marker via orthology, IEA based on EXOSC3 (Hsa)
- erbb2 (erb-b2 receptor tyrosine kinase 2): implicated via orthology, IEA based on ERBB2 (Hsa)
- htra4: marker via orthology, IEA based on HTRA1 (Hsa)
- gpx3 (glutathione peroxidase 3): implicated via orthology, IEA based on GPX3 (Hsa)
- tmem260: implicated via orthology, IEA based on TMEM260 (Hsa)
- spop: marker via orthology, IEA based on SPOP (Hsa)
- shh: marker via orthology, IEA based on SHH (Hsa)
- stim1: marker via orthology, IEA based on STIM1 (Hsa)
- csf1r: marker via orthology, IEA based on CSF1R (Hsa)
- mutyh: implicated via orthology, IEA based on MUTYH (Hsa)
- cda: marker via orthology, IEA based on CDA (Hsa)
- acvr1b: marker via orthology, IEA based on ACVR1B (Hsa) | implicated via orthology, IEA based on ACVR1B (Hsa)
- adgrb1: marker via orthology, IEA based on ADGRB1 (Hsa)
- anxa1.3: marker via orthology, IEA based on Anxa1 (Rno)
- barhl2: marker via orthology, IEA based on BARHL2 (Hsa)
- fbxo11 (F-box protein 11): marker via orthology, IEA based on FBXO11 (Hsa)
- tert: marker via orthology, IEA based on TERT (Hsa)
- slc7a5: marker via orthology, IEA based on SLC7A5 (Hsa)
- mcl1: marker via orthology, IEA based on MCL1 (Hsa)
- kras: implicated via orthology, IEA based on KRAS (Hsa)
- adar: marker via orthology, IEA based on ADAR (Hsa)
- jak1 (Janus kinase 1 (a protein tyrosine kinase)): implicated via orthology, IEA based on JAK1 (Hsa)
- calr (calreticulin): marker via orthology, IEA based on CALR (Hsa)
- gda: marker via orthology, IEA based on GDA (Hsa)
- emx2 (empty spiracles homeobox 2): implicated via orthology, IEA based on EMX2 (Hsa)
- ace: implicated via orthology, IEA based on ACE (Hsa)
- kif18a: marker via orthology, IEA based on KIF18A (Hsa)
- ddr2: implicated via orthology, IEA based on DDR2 (Hsa)
- runx3: marker via orthology, IEA based on RUNX3 (Hsa)
- eef1e1: marker via orthology, IEA based on EEF1E1 (Hsa)
- atp4b: implicated via orthology, IEA based on ATP4B (Hsa)
- mthfr: implicated via orthology, IEA based on MTHFR (Hsa)
- LOC100485927: implicated via orthology, IEA based on TLR2 (Hsa)
- foxa1: implicated via orthology, IEA based on FOXA1 (Hsa) | marker via orthology, IEA based on FOXA1 (Hsa)
- dock6: marker via orthology, IEA based on DOCK6 (Hsa)
- abl1: marker via orthology, IEA based on ABL1 (Hsa)
- dnmt3a: implicated via orthology, IEA based on DNMT3A (Hsa)
- akr1b1 (aldo-keto reductase family 1, member B1 (aldose reductase)): marker via orthology, IEA based on AKR1B1 (Hsa)
- casp10: implicated via orthology, IEA based on CASP10 (Hsa)
- srsf1: marker via orthology, IEA based on SRSF1 (Hsa)
- arpc1b: marker via orthology, IEA based on ARPC1B (Hsa)
- atp4a: marker via orthology, IEA based on ATP4A (Hsa)
- bcor: implicated via orthology, IEA based on BCOR (Hsa)
- casp9 (caspase 9): marker via orthology, IEA based on CASP9 (Hsa)
- kmt2c: implicated via orthology, IEA based on KMT2C (Hsa)
- foxm1: marker via orthology, IEA based on FOXM1 (Hsa)
- hdac2: marker via orthology, IEA based on HDAC2 (Hsa) | implicated via orthology, IEA based on HDAC2 (Hsa)
- ccn3: marker via orthology, IEA based on CCN3 (Hsa)
- ctnnb1: marker via orthology, IEA based on CTNNB1 (Hsa)
- ezh2: implicated via orthology, IEA based on EZH2 (Hsa) | marker via orthology, IEA based on EZH2 (Hsa)
- bcl2l1: marker via orthology, IEA based on BCL2L1 (Hsa)
- il6r: implicated via orthology, IEA based on IL6R (Hsa)
- brca1: implicated via orthology, IEA based on BRCA1 (Hsa) | marker via orthology, IEA based on BRCA1 (Hsa)
- tep1: implicated via orthology, IEA based on TEP1 (Hsa)
- pdcd1: marker via orthology, IEA based on PDCD1 (Hsa)
- xrcc1: implicated via orthology, IEA based on XRCC1 (Hsa)
- gstm1 (glutathione S-transferase mu 1): implicated via orthology, IEA based on GSTM1 (Hsa)
- LOC105946938: marker via orthology, IEA based on IL1B (Hsa) | implicated via orthology, IEA based on IL1B (Hsa)
- idh2: marker via orthology, IEA based on IDH2 (Hsa)
- rac1: marker via orthology, IEA based on RAC1 (Hsa)
- mhc2-daa: implicated via orthology, IEA based on HLA-DQA1 (Hsa)
- ccnd2 (cyclin D2): marker via orthology, IEA based on CCND2 (Hsa)
- ces2.7: marker via orthology, IEA based on CES1 (Hsa)
- parp1 (poly(ADP-ribose) polymerase 1): marker via orthology, IEA based on PARP1 (Hsa)
- rnf43: marker via orthology, IEA based on RNF43 (Hsa)
- sod2: implicated via orthology, IEA based on SOD2 (Hsa)
- map3k8: implicated via orthology, IEA based on MAP3K8 (Hsa)
- il1b: marker via orthology, IEA based on IL1B (Hsa) | implicated via orthology, IEA based on IL1B (Hsa)
- col6a3: marker via orthology, IEA based on COL6A3 (Hsa)
- dab2ip: marker via orthology, IEA based on DAB2IP (Hsa) | implicated via orthology, IEA based on DAB2IP (Hsa)
- smo: marker via orthology, IEA based on SMO (Hsa)
- aspm: marker via orthology, IEA based on ASPM (Hsa)
- bcl2: marker via orthology, IEA based on BCL2 (Hsa)
- gse1: implicated via orthology, IEA based on GSE1 (Hsa) | marker via orthology, IEA based on GSE1 (Hsa)
- daxx: marker via orthology, IEA based on DAXX (Hsa)
- ada: marker via orthology, IEA based on ADA (Hsa)
- ppp1r14a: marker via orthology, IEA based on PPP1R14A (Hsa)
- anxa1: marker via orthology, IEA based on Anxa1 (Rno)
- rictor: marker via orthology, IEA based on RICTOR (Hsa)
- jak2: marker via orthology, IEA based on JAK2 (Hsa) | implicated via orthology, IEA based on JAK2 (Hsa)
- cdh3: implicated via orthology, IEA based on CDH1 (Hsa)
- cdk12: marker via orthology, IEA based on CDK12 (Hsa)
- src (SRC proto-oncogene, non-receptor tyrosine kinase): marker via orthology, IEA based on SRC (Hsa)
- stat3: marker via orthology, IEA based on STAT3 (Hsa)
- lrp1b: implicated via orthology, IEA based on LRP1B (Hsa)
- lrrn1: marker via orthology, IEA based on LRRN1 (Hsa)
- cd274: marker via orthology, IEA based on CD274 (Hsa)
- setd2: marker via orthology, IEA based on SETD2 (Hsa)
- kdm4b: implicated via orthology, IEA based on KDM4B (Hsa)
- cxcr4 (C-X-C motif chemokine receptor 4): marker via orthology, IEA based on CXCR4 (Hsa)
- LOC108644502: marker via orthology, IEA based on SYT13 (Hsa)
- dicer1: marker via orthology, IEA based on DICER1 (Hsa)
- kdm6a: implicated via orthology, IEA based on KDM6A (Hsa)
- gast: implicated via orthology, IEA based on GAST (Hsa)
- kdr: implicated via orthology, IEA based on KDR (Hsa)
- pot1: marker via orthology, IEA based on POT1 (Hsa)
- tbx3: marker via orthology, IEA based on TBX3 (Hsa)
- map3k1: implicated via orthology, IEA based on MAP3K1 (Hsa)
- tnfrsf11a: marker via orthology, IEA based on TNFRSF11A (Hsa)
- il6: marker via orthology, IEA based on IL6 (Hsa)
- fgfr2: marker via orthology, IEA based on FGFR2 (Hsa) | implicated via orthology, IEA based on FGFR2 (Hsa)
- adm: marker via orthology, IEA based on ADM (Hsa)
- rgn: marker via orthology, IEA based on RGN (Hsa)
- nfkb1: marker via orthology, IEA based on NFKB1 (Hsa)
- fosl1: implicated via orthology, IEA based on FOSL1 (Hsa)
- casp3.2: implicated via orthology, IEA based on CASP3 (Hsa) | marker via orthology, IEA based on CASP3 (Hsa)
- syt13: marker via orthology, IEA based on SYT13 (Hsa)
- efnb2: marker via orthology, IEA based on EFNB2 (Hsa)
- cyp1a1: implicated via orthology, IEA based on CYP1A1 (Hsa)
- apc: implicated via orthology, IEA based on APC (Hsa)
- pcna: marker via orthology, IEA based on PCNA (Hsa)
- runx1: marker via orthology, IEA based on RUNX1 (Hsa)
- ubr5: marker via orthology, IEA based on UBR5 (Hsa)
- bgn: marker via orthology, IEA based on BGN (Hsa)
- mmp9.2: marker via orthology, IEA based on MMP9 (Hsa)
- ercc6: implicated via orthology, IEA based on ERCC6 (Hsa)
- kmt2d: marker via orthology, IEA based on KMT2D (Hsa)
- ttr: marker via orthology, IEA based on TTR (Hsa)
- map4k4: marker via orthology, IEA based on MAP4K4 (Hsa)
- pik3ca (phosphatidylinositol-4,5-bisphosphate 3-kinase catalytic subunit alpha): implicated via orthology, IEA based on PIK3CA (Hsa) | marker via orthology, IEA based on PIK3CA (Hsa)
- eef2: marker via orthology, IEA based on EEF2 (Hsa) | implicated via orthology, IEA based on EEF2 (Hsa)
- xpo1: marker via orthology, IEA based on XPO1 (Hsa)
- hlf: marker via orthology, IEA based on HLF (Hsa)
- ephb1: marker via orthology, IEA based on EPHB1 (Hsa)
- capn9: implicated via orthology, IEA based on CAPN9 (Hsa)
- gstt1: implicated via orthology, IEA based on GSTT1 (Hsa)
- cux1: marker via orthology, IEA based on CUX1 (Hsa)
- htra2: marker via orthology, IEA based on HTRA2 (Hsa)
- txnip: marker via orthology, IEA based on Txnip (Rno)
- htra1: marker via orthology, IEA based on HTRA1 (Hsa)

Further genes annotated to more specific terms (69):
alb, alx4, amigo2, apoc1, atp6v1c1, bcl2l10, birc5, cat, cat.2, cat.3, cblb, cd44, cdkn1a, cxcl2, cxcl8a, cxcl8a.2, cxcl8b.2, erbb3, erbb4, gli1, gpx4, grb7, hnrnpa0, itgb1, itgb2,
itgb3, itgb5, itgb6, kdm4a, kdm4c, kdm5a, letmd1, LOC100490728, map2k4, mapk14, mdc1, mhc1-uaa, mhc1-uba1.2, mhc1-uba12, mhc1-uba13, mhc1-uba13.3, mhc1-uba13.4, mhc1-uba16, mhc1-uba16.2, mhc1-uba16.3, mhc1-uba2.2, mhc1-uba4, mhc1-uba5, mhc1-uba6, mhc1-uba7.6,
mhc1-uca, mhc1-uda, mmp1, mmp2, mre11, plce1, pmepa1, pole, ptpn13, ptpra, ptprz1, rnaset2, rtel1, slc3a2, sparc, spint1, stat1, stat5b, stat6

Disease: stomach cancer
A gastrointestinal system cancer that is located in the stomach.
Identifier: DOID:10534
Synonyms: cancer of stomach; gastric cancer; gastric cancers; stomach cancers
Parent terms: is a gastrointestinal system cancer; is a Stomach Neoplasms
Child terms with annotated genes: diffuse gastric cancer (3); cardia cancer (3); stomach carcinoma (100)
